Organism: Homo sapiens
Source: SMPDB, Enrichment Map gene sets

Genes (14):
- APAF1 (apoptotic peptidase activating factor 1)
- ARHGAP32 (Rho GTPase activating protein 32)
- ARHGAP5 (Rho GTPase activating protein 5)
- ARHGDIB (Rho GDP dissociation inhibitor beta)
- CASP1 (caspase 1)
- CASP10 (caspase 10)
- CASP3 (caspase 3)
- CASP8 (caspase 8)
- CASP9 (caspase 9)
- CYCS (cytochrome c, somatic)
- GZMB (granzyme B)
- JUN (Jun proto-oncogene, AP-1 transcription factor subunit)
- PARP1 (poly(ADP-ribose) polymerase 1)
- PRF1 (perforin 1)

Pathway: D4-GDI Signaling Pathway
Identifier: SMP0066935
